Organism: Homo sapiens
Source: ChEA3 tissue library, urinary
Content: genes co-expressed with the factor in samples of this tissue

Co-expressed genes (300):
CEP57, SRSF12, WDR48, N4BP2, MTF2, PPWD1, ZMYM5, CNOT7, HNRNPDL, RSRC2, AASDH, CHD1, SRSF7, SRSF3, EML4, NAA16, ING3, RYBP, PPIL4, EXTL2, WTAP, RPL15, SMARCAD1, RBPJ, TMSB15A,
SUB1, CWC27, EIF3M, EPM2AIP1, BEX1, HNRNPR, SMARCE1, DHX36, TAF7, REST, APPL1, ARL14EP, ETNK1, GCFC2, CDO1, H3-3A, PPP4R2, ARL5B, CRBN, SINHCAF, PRPF40A, CWC22, SF3B1, CADM1, KMT5B,
ASF1A, PCM1, TIA1, DIMT1, GPX7, ZNF286A, SLF1, GMCL1, CGGBP1, ZNF326, PWWP2A, RO60, RPL17, C11orf58, TCEAL7, RPS15A, SEPTIN6, KLHL23, RPS27A, CCDC59, RSBN1, TRIM23, ZRANB2, ZCCHC10, C1QTNF3,
COMMD2, SMAD9, RPS23, CD200, SERF1A, ZFYVE16, PLAG1, BCLAF1, TRMT13, SLC39A10, PIBF1, POC5, HMGB1, CTBP2, ANKRA2, TOPORS, ZNF644, RFX3, AGGF1, ORMDL1, NFYB, FAM117B, PTN, YTHDC1, UBTD2,
RPL5, INPP5F, CEP95, EIF3E, ZBTB10, NAP1L1, KIF2A, TCEAL5, RTRAF, RBM22, SIKE1, ZSCAN26, NSA2, CWF19L2, SLC25A36, ZIK1, KANSL2, ZNF92, TRA2B, ZNF300, BARD1, UBE2E3, PHF3, FZD3, UBE2D3,
CSRNP3, MSH6, PNISR, KIF3A, RNMT, STMN1, MIS18BP1, FAM133B, SYT1, C9orf72, SRFBP1, PDS5B, RPS13, SRSF11, HNRNPLL, PTMA, HSF2, KRR1, LSM5, ARB2A, ARL13B, SMC3, NAALAD2, CTDSPL2, IFT74,
KIAA1586, ZNF770, DDX46, RSL24D1, ROBO2, CLK1, MBTD1, LRRIQ1, ARGLU1, RPL6, FNBP4, SVBP, PSMC6, PSIP1, ARID4B, CEP162, TMEM100, PRP4K, FGFR1OP2, PHF14, C1orf52, DCP2, ZNF184, MYEF2, RPL22,
GABPB1, NREP, C8orf89, BRD7, ID4, TTC14, CDH7, ATP2B1, CEP290, TUT4, POLR2M, SENP6, RSF1, PNMA8A, FUBP1, HOMER1, SMAD4, RPS3A, SENP7, CCNI, CFAP97, SMARCA1, PRKD3, TUBB2B, MYNN,
GPM6B, MTMR9, MEIS1, USPL1, RP11-382A20.3, SMARCA5, RPS14, ZNF134, RPS8, PMS1, ZC2HC1A, ATP8A1, SYF2, DACH1, PPP2R5C, TGIF2, BMPR1B, TDG, TCEAL8, KLHL28, FAM161A, BBX, NECAB1, GPC3, NSL1,
MARCHF6, CACHD1, SPAST, ARL5A, PNN, CCDC8, RBM39, C6orf118, RFC1, JMJD1C, RBP1, PHIP, ZDHHC17, PPIG, GLMN, ZNF22, RSL1D1, RP11-213G2.3, MORF4L1, SESN3, NUCKS1, DKKL1, CNOT6L, SP4, ZNF518B,
DZIP1, IREB2, ZSWIM6, RCHY1, DNMT3A, UBXN4, TTC17, EID1, EPC1, SSB, CDC40, ADGRL2, EIF1B, RSBN1L, NASP, HOOK1, ZMYM4, FXR1, SIRT1, HMGN3, MAP3K1, TCERG1, RPL31, NEMF, SOX11,
CAMLG, XRCC5, GUCY1B1, CNTNAP2, LRRC4C, PIAS1, RCN2, JMY, HIKESHI, U2SURP, TBPL1, DZIP3, SEPTIN7, DARS1, DPY19L3, GDF11, ZBTB34, ZCCHC9, EXOSC8, ZNF281, COIL, DHX15, EIF1AX, TAF11, CFDP1

Transcription factor: GPBP1 (GC-rich promoter binding protein 1)
